I3 neuron(WBbt:0004742)
Caenorhabditis elegans, WormEnrichr library Anatomic Associations WormBase 2018

Set type: genes associated with an anatomical structure

Genes (13):
- ceh-2 (Homeobox protein ceh-2)
- ceh-34 (Homeobox protein ceh-34)
- F41C3.8 (MARVEL domain-containing protein)
- gar-3 (Muscarinic acetylcholine receptor gar-3)
- gon-14 (HAT C-terminal dimerization domain-containing protein)
- inx-9 (Innexin)
- nlp-3 (Neuropeptide-Like Protein)
- pnc-1 (nicotinamidase)
- ric-19 (Resistance to inhibitors of cholinesterase protein 19)
- rig-6 (Contactin rig-6)
- ser-7 (G-protein coupled receptors family 1 profile domain-containing protein)
- tbx-2 (T-box protein 2)
- unc-17 (Vesicular acetylcholine transporter unc-17)
